Abnormal blistering of the skin
Homo sapiens, Human Phenotype Ontology gene annotations

The presence of one or more bullae on the skin, defined as fluid-filled blisters more than 5 mm in diameter with thin walls.

Identifier: HP:0008066
Synonyms: Blister; Blistering, generalised; Blistering, generalized; Blisters; Skin bullae
Parent terms: is a Abnormal skin morphology
Child terms with annotated genes: Blistering by anatomical location (26); Blistering by histological location (12); Skin vesicle (28)

Genes with this phenotype in their diseases (109):
- KLHL24 (kelch like family member 24): epidermolysis bullosa simplex 6, generalized, with scarring and hair loss (OMIM:617294, 14/14)
- TERT (telomerase reverse transcriptase): Dyskeratosis congenita (ORPHA:1775, very frequent)
- KLRC4 (killer cell lectin like receptor C4): Behçet disease (ORPHA:117, frequent)
- KRT16 (keratin 16): Epidermolytic palmoplantar keratoderma (ORPHA:2199, occasional)
- RTEL1 (regulator of telomere elongation helicase 1): Dyskeratosis congenita (ORPHA:1775, very frequent)
- SKI (SKI proto-oncogene): 1p36 deletion syndrome (ORPHA:1606, occasional)
- LAMC2 (laminin subunit gamma 2): Severe generalized junctional epidermolysis bullosa (ORPHA:79404, very frequent); Intermediate generalized junctional epidermolysis bullosa (ORPHA:79402, very frequent); junctional epidermolysis bullosa Herlitz type (OMIM:226700, 1/1); 2 more
- EXPH5 (exophilin 5): epidermolysis bullosa simplex 4, localized or generalized intermediate, autosomal recessive (OMIM:615028, 3/3)
- PPOX (protoporphyrinogen oxidase): Variegate porphyria (ORPHA:79473, frequent); variegate porphyria, childhood-onset (OMIM:620483, 1/1)
- CSTA (cystatin A): Acral peeling skin syndrome (ORPHA:263534, frequent)
- IKBKG (inhibitor of nuclear factor kappa B kinase regulatory subunit gamma): incontinentia pigmenti (OMIM:308300, 10/11)
- DNA2 (DNA replication helicase/nuclease 2): Rothmund-Thomson syndrome type 4 (OMIM:620819, 5/7)
- BRAF (B-Raf proto-oncogene, serine/threonine kinase): Syringocystadenoma papilliferum (ORPHA:840, frequent)
- CCR1 (C-C motif chemokine receptor 1): Behçet disease (ORPHA:117, frequent)
- SRSF2 (serine and arginine rich splicing factor 2): Aggressive systemic mastocytosis (ORPHA:98850, occasional)
- CLTRN (collectrin, amino acid transport regulator): Hartnup disease (ORPHA:2116, occasional)
- PKP1 (plakophilin 1): epidermolysis bullosa simplex due to plakophilin deficiency (OMIM:604536, 1/1); Ectodermal dysplasia-skin fragility syndrome (ORPHA:158668, occasional)
- IKZF1 (IKAROS family zinc finger 1): Stevens-Johnson syndrome (ORPHA:36426, very frequent)
- UBE4B (ubiquitination factor E4B): 1p36 deletion syndrome (ORPHA:1606, occasional)
- IL12A-AS1 (IL12A antisense RNA 1): Behçet disease (ORPHA:117, frequent)
- CPOX (coproporphyrinogen oxidase): Hereditary coproporphyria (ORPHA:79273, occasional)
- LAMA3 (laminin subunit alpha 3): Severe generalized junctional epidermolysis bullosa (ORPHA:79404, very frequent); Intermediate generalized junctional epidermolysis bullosa (ORPHA:79402, very frequent); Laryngo-onycho-cutaneous syndrome (ORPHA:2407, frequent); 3 more
- CLCN7 (Cl-/H+ antiporter 7): Autosomal recessive malignant osteopetrosis (ORPHA:667, very frequent)
- ACD (ACD shelterin complex subunit and telomerase recruitment factor): Dyskeratosis congenita (ORPHA:1775, very frequent)
- DSP (desmoplakin): arrhythmogenic cardiomyopathy with wooly hair and keratoderma (OMIM:605676, 2/2); lethal acantholytic epidermolysis bullosa (OMIM:609638, 1/1)
- RUNX1 (RUNX family transcription factor 1): Aggressive systemic mastocytosis (ORPHA:98850, occasional)
- STAT4 (signal transducer and activator of transcription 4): Behçet disease (ORPHA:117, frequent)
- CBL (Cbl proto-oncogene): Aggressive systemic mastocytosis (ORPHA:98850, occasional)
- CYP26C1 (cytochrome P450 family 26 subfamily C member 1): Focal facial dermal dysplasia type IV (ORPHA:398189, very frequent)
- GJB3 (gap junction protein beta 3): Erythrokeratodermia variabilis (ORPHA:317, very frequent)
- CASZ1 (castor zinc finger 1): 1p36 deletion syndrome (ORPHA:1606, occasional)
- LAMB3 (laminin subunit beta 3): Severe generalized junctional epidermolysis bullosa (ORPHA:79404, very frequent); Intermediate generalized junctional epidermolysis bullosa (ORPHA:79402, very frequent); junctional epidermolysis bullosa, non-Herlitz type (OMIM:226650, 3/3); 1 more
- NAXD (NAD(P)HX dehydratase): NAD(P)HX dehydratase deficiency (ORPHA:555402, frequent); NAD(P)HX dehydratase deficiency (OMIM:618321, 1/6)
- NPM1 (nucleophosmin 1): Dyskeratosis congenita (ORPHA:1775, very frequent)
- MMP23B (matrix metallopeptidase 23B): 1p36 deletion syndrome (ORPHA:1606, occasional)
- PLEC (plectin): junctional epidermolysis bullosa with pyloric atresia (OMIM:226730, 1/1); Epidermolysis bullosa simplex with pyloric atresia (ORPHA:158684, frequent); epidermolysis bullosa simplex 5C, with pyloric atresia (OMIM:612138, 6/6); 3 more
- TGM5 (transglutaminase 5): Acral peeling skin syndrome (ORPHA:263534, frequent)
- ITGB4 (integrin subunit beta 4): junctional epidermolysis bullosa with pyloric atresia (OMIM:226730, 1/1); Epidermolysis bullosa simplex with pyloric atresia (ORPHA:158684, frequent); Junctional epidermolysis bullosa with pyloric atresia (ORPHA:79403, very frequent); 3 more
- ANAPC1 (anaphase promoting complex subunit 1): Rothmund-Thomson syndrome type 1 (OMIM:618625, 4/10); Rothmund-Thomson syndrome type 1 (ORPHA:221008, occasional)
- KRT9 (keratin 9): Epidermolytic palmoplantar keratoderma (ORPHA:2199, occasional)
- DSC3 (desmocollin 3): hereditary hypotrichosis with recurrent skin vesicles (OMIM:613102, 1/1)
- COL7A1 (collagen type VII alpha 1 chain): Autosomal recessive generalized dystrophic epidermolysis bullosa, severe form (ORPHA:79408, very frequent); Recessive dystrophic epidermolysis bullosa inversa (ORPHA:79409, frequent); recessive dystrophic epidermolysis bullosa (OMIM:226600, 2/2); 10 more
- HSPG2 (heparan sulfate proteoglycan 2): 1p36 deletion syndrome (ORPHA:1606, occasional)
- TCIRG1 (T cell immune regulator 1, ATPase H+ transporting V0 subunit a3): Autosomal recessive malignant osteopetrosis (ORPHA:667, very frequent)
- BLM (BLM RecQ like helicase): Bloom syndrome (ORPHA:125, occasional)
- GJB4 (gap junction protein beta 4): Erythrokeratodermia variabilis (ORPHA:317, very frequent)
- MEFV (MEFV innate immunity regulator, pyrin): Sweet syndrome (ORPHA:3243, occasional); Behçet disease (ORPHA:117, frequent)
- ITGA3 (integrin subunit alpha 3): epidermolysis bullosa, junctional 7, with interstitial lung disease and nephrotic syndrome (OMIM:614748, 3/3)
- KRT1 (keratin 1): Autosomal dominant epidermolytic ichthyosis (ORPHA:312, very frequent); Annular Epidermolytic Ichthyosis 2 (OMIM:620148, 1/1); epidermolytic ichthyosis (OMIM:113800); 1 more
- ITGA6 (integrin subunit alpha 6): junctional epidermolysis bullosa with pyloric atresia (OMIM:226730, 1/1); Junctional epidermolysis bullosa with pyloric atresia (ORPHA:79403, very frequent); epidermolysis bullosa, junctional 6, with pyloric atresia (OMIM:619817, 2/2)
- FOXP3 (forkhead box P3): Immune dysregulation-polyendocrinopathy-enteropathy-X-linked syndrome (ORPHA:37042, occasional)
- JUP (junction plakoglobin): Naxos disease (OMIM:601214, 1/1)
- KDSR (3-ketodihydrosphingosine reductase): Erythrokeratodermia variabilis (ORPHA:317, very frequent)
- KRT10 (keratin 10): Autosomal dominant epidermolytic ichthyosis (ORPHA:312, very frequent); ichthyosis, annular epidermolytic 1 (OMIM:607602, 2/2); epidermolytic hyperkeratosis 2A, autosomal dominant (OMIM:620150, 4/11); 1 more
- COL17A1 (collagen type XVII alpha 1 chain): Late-onset junctional epidermolysis bullosa (ORPHA:79406, frequent); Intermediate generalized junctional epidermolysis bullosa (ORPHA:79402, very frequent); junctional epidermolysis bullosa, non-Herlitz type (OMIM:226650, 3/3); 2 more
- TLR4 (toll like receptor 4): Behçet disease (ORPHA:117, frequent)
- IL23R (interleukin 23 receptor): Behçet disease (ORPHA:117, frequent)
- IFNGR1 (interferon gamma receptor 1): Behçet disease (ORPHA:117, frequent)
- UROS (uroporphyrinogen III synthase): Congenital erythropoietic porphyria (ORPHA:79277, very frequent)
- HLA-DRB1 (major histocompatibility complex, class II, DR beta 1): Bullous pemphigoid (ORPHA:703, very frequent)
- TNFSF11 (TNF superfamily member 11): Autosomal recessive malignant osteopetrosis (ORPHA:667, very frequent)
- USB1 (U6 snRNA biogenesis phosphodiesterase 1): Dyskeratosis congenita (ORPHA:1775, very frequent)
- TET2 (tet methylcytosine dioxygenase 2): Aggressive systemic mastocytosis (ORPHA:98850, occasional)
- HLA-DQB1 (major histocompatibility complex, class II, DQ beta 1): Bullous pemphigoid (ORPHA:703, very frequent)
- NHP2 (NHP2 ribonucleoprotein): Dyskeratosis congenita (ORPHA:1775, very frequent)
- PRDM16 (PR/SET domain 16): 1p36 deletion syndrome (ORPHA:1606, occasional)
- TYMS (thymidylate synthetase): Dyskeratosis congenita (ORPHA:1775, very frequent)
- PARN (poly(A)-specific ribonuclease): Dyskeratosis congenita (ORPHA:1775, very frequent)
- LUZP1 (leucine zipper protein 1): 1p36 deletion syndrome (ORPHA:1606, occasional)
- ASXL1 (ASXL transcriptional regulator 1): Aggressive systemic mastocytosis (ORPHA:98850, occasional)
- RECQL4 (RecQ like helicase 4): Rothmund-Thomson syndrome type 2 (ORPHA:221016, occasional)
- OSTM1 (osteoclastogenesis associated transmembrane protein 1): Autosomal recessive malignant osteopetrosis (ORPHA:667, very frequent)
- IL10 (interleukin 10): Behçet disease (ORPHA:117, frequent)
- SLC6A19 (solute carrier family 6 member 19): Hartnup disease (ORPHA:2116, occasional)
- SMARCAD1 (SNF2 related chromatin remodeling ATPase with DExD box 1): Absence of fingerprints-congenital milia syndrome (ORPHA:1658, very frequent)
- SLC39A4 (solute carrier family 39 member 4): Acrodermatitis enteropathica (ORPHA:37, very frequent)
- PRKCZ (protein kinase C zeta): 1p36 deletion syndrome (ORPHA:1606, occasional)
- HLA-B (major histocompatibility complex, class I, B): Stevens-Johnson syndrome (ORPHA:36426, very frequent); Behçet disease (ORPHA:117, frequent)
- GJA1 (gap junction protein alpha 1): Erythrokeratodermia variabilis (ORPHA:317, very frequent)
- UROD (uroporphyrinogen decarboxylase): Hepatoerythropoietic porphyria (ORPHA:95159, very frequent)
- FERMT1 (FERM domain containing kindlin 1): Kindler epidermolysis bullosa (ORPHA:2908, very frequent)
- NOP10 (NOP10 ribonucleoprotein): Dyskeratosis congenita (ORPHA:1775, very frequent)
- KCNAB2 (potassium voltage-gated channel subfamily A regulatory beta subunit 2): 1p36 deletion syndrome (ORPHA:1606, occasional)
- KRT2 (keratin 2): Superficial epidermolytic ichthyosis (ORPHA:455, very frequent)
- MMP1 (matrix metallopeptidase 1): Autosomal recessive generalized dystrophic epidermolysis bullosa, severe form (ORPHA:79408, very frequent)
- GATA1 (GATA binding protein 1): Congenital erythropoietic porphyria (ORPHA:79277, very frequent)
- KIT (KIT proto-oncogene, receptor tyrosine kinase): Bullous diffuse cutaneous mastocytosis (ORPHA:280785, very frequent); Pseudoxanthomatous diffuse cutaneous mastocytosis (ORPHA:280794, very frequent); Cutaneous mastocytoma (ORPHA:79455, occasional)
- TINF2 (TERF1 interacting nuclear factor 2): Dyskeratosis congenita (ORPHA:1775, very frequent)
- KRT14 (keratin 14): epidermolysis bullosa simplex 1A, generalized severe (OMIM:131760, 7/7); Autosomal recessive generalized epidermolysis bullosa simplex (ORPHA:89838, frequent); Localized epidermolysis bullosa simplex (ORPHA:79400, very frequent); 5 more
- AQP5 (aquaporin 5): Diffuse palmoplantar keratoderma, Bothnian type (ORPHA:2337, frequent)
- DKC1 (dyskerin pseudouridine synthase 1): Dyskeratosis congenita (ORPHA:1775, very frequent)
- RERE (arginine-glutamic acid dipeptide repeats): 1p36 deletion syndrome (ORPHA:1606, occasional)
- ERAP1 (endoplasmic reticulum aminopeptidase 1): Behçet disease (ORPHA:117, frequent)
- SNX10 (sorting nexin 10): Autosomal recessive malignant osteopetrosis (ORPHA:667, very frequent)
- CTC1 (CST telomere replication complex component 1): Dyskeratosis congenita (ORPHA:1775, very frequent)
- FAS (Fas cell surface death receptor): Behçet disease (ORPHA:117, frequent)
- C4A (complement C4A (Chido/Rodgers blood group)): Behçet disease (ORPHA:117, frequent)
- TERC (telomerase RNA component): Dyskeratosis congenita (ORPHA:1775, very frequent)
- SPEN (spen family transcriptional repressor): 1p36 deletion syndrome (ORPHA:1606, occasional)
- PDPN (podoplanin): 1p36 deletion syndrome (ORPHA:1606, occasional)
- PTPN6 (protein tyrosine phosphatase non-receptor type 6): Sweet syndrome (ORPHA:3243, occasional)
- CAST (calpastatin): peeling skin-leukonuchia-acral punctate keratoses-cheilitis-knuckle pads syndrome (OMIM:616295, 4/4)
- GABRD (gamma-aminobutyric acid type A receptor subunit delta): 1p36 deletion syndrome (ORPHA:1606, occasional)
- IL12A (interleukin 12A): Behçet disease (ORPHA:117, frequent)
- UBAC2 (UBA domain containing 2): Behçet disease (ORPHA:117, frequent)
- WRAP53 (WD repeat containing antisense to TP53): Dyskeratosis congenita (ORPHA:1775, very frequent)
- DST (dystonin): epidermolysis bullosa simplex 3, localized or generalized intermediate, with BP230 deficiency (OMIM:615425, 4/4)
- ECM1 (extracellular matrix protein 1): Lipoid proteinosis (ORPHA:530, very frequent); lipoid proteinosis (OMIM:247100, 1/10)
- KRT5 (keratin 5): Generalized Severe Epidermolysis Bullosa Simplex 2A (OMIM:619555, 14/14); epidermolysis bullosa simplex 1A, generalized severe (OMIM:131760, 7/7); Epidermolysis bullosa simplex with circinate migratory erythema (ORPHA:158681, frequent); 8 more

Genes in whose patients this phenotype was looked for and not seen (2):
- KRT10 : Ichthyosis Hystrix Gravior (OMIM:146600, 0/3)
- KRT1 : ichthyosis hystrix of Curth-Macklin (OMIM:146590, 0/5)

Further genes annotated to more specific terms (16):
- ATP2C1 (ATPase secretory pathway Ca2+ transporting 1)
- FBXO28 (F-box protein 28)
- POGLUT1 (protein O-glucosyltransferase 1)
- KRT17 (keratin 17)
- ATP2A2 (ATPase sarcoplasmic/endoplasmic reticulum Ca2+ transporting 2)
- DSG1 (desmoglein 1)
- SLC35C1 (solute carrier family 35 member C1)
- PSENEN (presenilin enhancer, gamma-secretase subunit)
- CDSN (corneodesmosin)
- CD151 (CD151 molecule (Raph blood group))
- STAT3 (signal transducer and activator of transcription 3)
- COL2A1 (collagen type II alpha 1 chain)
- KRT6A (keratin 6A)
- POFUT1 (protein O-fucosyltransferase 1)
- KRT6B (keratin 6B)
- DSG3 (desmoglein 3)
